PD226202
Homo sapiens, Probes & Drugs

Targets (7):
- KMT2A (lysine methyltransferase 2A): biochemical pActivity 5.25
- MEN1 (menin 1): biochemical pActivity 5.25
- GAA (alpha glucosidase): biochemical pActivity 5.15
- NPSR1 (neuropeptide S receptor 1): biochemical pActivity 4.9
- LMNA (lamin A/C): biochemical pActivity 4.5
- ALDH1A1 (aldehyde dehydrogenase 1 family member A1): biochemical pActivity 5.4
- SMN1 (survival of motor neuron 1, telomeric): biochemical pActivity 7.0
